Set: LINC01767
Species: Homo sapiens
Database: Enrichr library lncHUB lncRNA Co-Expression
Set type: genes whose expression correlates most with the named gene across public RNA-seq samples
Resource: https://amp.pharm.mssm.edu/lnchub/

Genes (100):
A1BG, ABCG5, ACOT12, ACSM5, ADH1A, ADH4, ADH6, AFM, AGXT, ALB, AMBP, ANG, ANGPTL3, APOA1, APOA5, APOC1, APOC3, APOF, APOH, ARG1, ARID3C, ASGR1, ASGR2, ASPDH, C17orf100,
C6, C8A, C8B, CA5A, CCL16, CPB2, CPN2, CYP2C8, CYP4A22, CYP8B1, F11, F12, F2, F7, F9, FTCD, FUOM, GAMT, GCKR, GLYCTK, GYS2, HAAO, HAO1, HP, HPR,
HPX, HSD17B13, IL27, ITIH1, ITIH4, KDM8, KLKB1, LEAP2, LPA, MASP2, MAT1A, MST1, NR1I3, OXER1, PFKFB1, PGLYRP2, PIPOX, PLA2G12B, PLG, PLGLB1, PLGLB2, PON1, PROC, PROZ, PXMP2,
RBP4, RDH16, SAA4, SARDH, SERPINA10, SERPINA11, SERPINA4, SERPIND1, SERPINF2, SLC10A1, SLC22A1, SLC22A10, SLC25A20, SLC25A47, SLC27A5, SLC2A2, SLC38A3, SLC38A4, SMLR1, SPP2, TFR2, TTC36, UGT2B10, UPB1, UROC1
